hsd17b4
Homo sapiens, Harmonizome dataset GeneRIF Biological Term Annotations

hydroxysteroid (17-beta) dehydrogenase 4. The protein encoded by this gene is a bifunctional enzyme that is involved in the peroxisomal beta-oxidation pathway for fatty acids. It also acts as a catalyst for the formation of 3-ketoacyl-CoA intermediates from both straight-chain and 2-methyl-branched-chain fatty acids. Defects in this gene that affect the peroxisomal fatty acid beta-oxidation activity are a cause of D-bifunctional protein deficiency (DBPD). An apparent pseudogene of this gene is present on chromosome 8. Multiple alternatively spliced transcript variants encoding distinct isoforms have been found for this gene. [provided by RefSeq, May 2014] (NCBI Entrez Gene Database, 3295)

Set type: biological term
Association: gene-biological term associations from literature-supported statements describing functions of genes
Measurement: association by literature curation

Genes (2):
HSD17B4 TG
